# Dengue virus 2 envelope protein E (gene: flavivirus polyprotein)

Organism: Homo sapiens
Source: Enrichr library Virus-Host PPI P-HIPSTer 2020
Set type: human proteins that interact, or are predicted to interact, with a virus or viral protein
Resource: http://phipster.org/

Genes (46):
- APP (amyloid beta precursor protein)
- ARHGEF4 (Rho guanine nucleotide exchange factor 4)
- ATM (ATM serine/threonine kinase)
- B2M (beta-2-microglobulin)
- CD8A (CD8 subunit alpha)
- CD8B (CD8 subunit beta)
- CUL1 (cullin 1)
- CUL3 (cullin 3)
- DHH (desert hedgehog signaling molecule)
- EP300 (EP300 lysine acetyltransferase)
- ESR1 (estrogen receptor 1)
- FN1 (fibronectin 1)
- GPA33 (glycoprotein A33)
- GRB2 (growth factor receptor bound protein 2)
- HAPLN1 (hyaluronan and proteoglycan link protein 1)
- IGSF8 (immunoglobulin superfamily member 8)
- IGSF9 (immunoglobulin superfamily member 9)
- IHH (Indian hedgehog signaling molecule)
- KIR3DS1 (killer cell immunoglobulin like receptor, three Ig domains and short cytoplasmic tail 1)
- LILRB1 (leukocyte immunoglobulin like receptor B1)
- LILRB2 (leukocyte immunoglobulin like receptor B2)
- MXRA8 (matrix remodeling associated 8)
- PSMD1 (proteasome 26S subunit, non-ATPase 1)
- PTGES3 (prostaglandin E synthase 3)
- SFN (stratifin)
- SHH (sonic hedgehog signaling molecule)
- SIRPA (signal regulatory protein alpha)
- SIRPB2 (signal regulatory protein beta 2)
- SQSTM1 (sequestosome 1)
- SRC (SRC proto-oncogene, non-receptor tyrosine kinase)
- STAT1 (signal transducer and activator of transcription 1)
- STAT3 (signal transducer and activator of transcription 3)
- TLN1 (talin 1)
- TREM2 (triggering receptor expressed on myeloid cells 2)
- TRGV3 (T cell receptor gamma variable 3)
- TTN (titin)
- UBC (ubiquitin C)
- UBD (ubiquitin like modifier D)
- USH2A (usherin)
- VCAM1 (vascular cell adhesion molecule 1)
- YWHAB (tyrosine 3-monooxygenase/tryptophan 5-monooxygenase activation protein beta)
- YWHAE (tyrosine 3-monooxygenase/tryptophan 5-monooxygenase activation protein epsilon)
- YWHAG (tyrosine 3-monooxygenase/tryptophan 5-monooxygenase activation protein gamma)
- YWHAH (tyrosine 3-monooxygenase/tryptophan 5-monooxygenase activation protein eta)
- YWHAQ (tyrosine 3-monooxygenase/tryptophan 5-monooxygenase activation protein theta)
- YWHAZ (tyrosine 3-monooxygenase/tryptophan 5-monooxygenase activation protein zeta)
